# normal protein localization to chromatin during cellular response to methyl methanesulfonate

Organism: Schizosaccharomyces pombe
Source: PomBase single-locus phenotype annotations

A cell phenotype observed in the vegetative growth phase of the life cycle in which the localization of a protein to chromatin is normal (i.e. indistinguishable from wild type) during a cellular response to methyl methanesulfonate.

Genes whose perturbation gives this phenotype (1):
- cds1 (replication checkpoint kinase cds1): cds1delta (deletion, Chromatin immunoprecipitation experiment) PMID:24006488

Identifier: FYPO:0002979
Synonyms: normal protein localisation to chromatin during cellular response to methyl methanesulfonate; normal protein localization to chromatin during cellular response to methyl methanesulfonate during vegetative growth; normal protein localization to chromatin during cellular response to methyl methanesulphonate; normal protein localization to chromatin during cellular response to MMS
Parent terms: is a normal protein localization to chromatin during vegetative growth
